Organism: Homo sapiens
Source: Enrichr library Rare Diseases AutoRIF Gene Lists
Set type: genes associated with a disease
Resource: https://amp.pharm.mssm.edu/geneshot/

Genes (10):
BCL6 BCOR DMD EYA4 GJA1 GJB3 GJB4 OTC TFAP2A TFAP2C

Gene set: Oculo digital syndrome
